# AUUGAUU

Organism: Sus scrofa
Source: miEAA, miRBase Seed family mature

microRNAs (1):
ssc-miR-9836-3p
